Organism: Mus musculus
Source: PathWhiz, Enrichment Map gene sets
Note: members projected from human orthologs

Genes (1):
Actb

Pathway: Methylhistidine Metabolism
Identifier: PW000692
